Organism: Bos taurus
Source: Gene Ontology annotations
Aspect: molecular function
Evidence codes: IBA biological aspect of ancestor; IEA electronic annotation

Genes annotated directly (1):
- IFNK (interferon kappa): enables, IBA; IEA

Genes annotated directly: enables, IBA (27):
A0A3Q1LPD3, IFN-TAU, IFN-tau-c1, IFNAA, IFNAB, IFNAC, IFNAD, IFNAG, IFNAH, IFNB1, IFNB2, IFNB3, IFNE, IFNT2, IFNT3, IFNW1, INFAF, LOC112445660, LOC112447878, LOC132345931, LOC523244, LOC523509, LOC618947, LOC781948, LOC783912,
LOC784525, P07348

GO term: type I interferon receptor binding
Binding to an interferon-type I receptor, a heterodimeric complex composed of an alpha subunit (IFNAR1) and a beta subunit (IFNAR2).
Identifier: GO:0005132
Synonyms: interferon-alpha/beta receptor binding
Parent terms: is a cytokine receptor binding; is a protein-containing complex binding
